Organism: Homo sapiens
Source: Harmonizome dataset GO Biological Process Annotations
Set type: biological process
Association: gene-biological process associations from curated gene annotations
Measurement: association by literature curation

Genes (17):
- SELENOS (selenoprotein S)
- MAP2K6 (mitogen-activated protein kinase kinase 6)
- NOD2 (nucleotide binding oligomerization domain containing 2)
- JAK2 (Janus kinase 2)
- TLR4 (toll like receptor 4)
- FCER2 (Fc epsilon receptor II)
- GSTP1 (glutathione S-transferase pi 1)
- CCL2 (C-C motif chemokine ligand 2)
- PGGT1B (protein geranylgeranyltransferase type I subunit beta)
- NAMPT (nicotinamide phosphoribosyltransferase)
- TLR2 (toll like receptor 2)
- CCL20 (C-C motif chemokine ligand 20)
- EDN1 (endothelin 1)
- TLR9 (toll like receptor 9)
- MAP2K4 (mitogen-activated protein kinase kinase 4)
- MAPK9 (mitogen-activated protein kinase 9)
- KDR (kinase insert domain receptor)

Gene list: regulation of nitric-oxide synthase biosynthetic process
Any process that modulates the frequency, rate or extent of the chemical reactions and pathways resulting in the formation of a nitric-oxide synthase enzyme. (Gene Ontology, GO_0051769)
Link: http://amigo.geneontology.org/amigo/term/GO:0051769
